# ZNF710 (zinc finger protein 710)

Organism: Homo sapiens
Source: ChEA3 tissue library, prostate
Content: genes co-expressed with the factor in samples of this tissue

Co-expressed genes (300):
TBC1D2B, SPON1, MNT, CCL3L3, CSPG4, NID2, KLHL36, TECPR2, PRSS2, SGSM2, XYLT1, RFLNA, PSTPIP1, CRAMP1, RP11-701H24.9, IL17RA, DGCR8, RBFOX1, MMP25, RTL1, WAS, IL10RA, PACS2, TRO, EP400,
RP11-252A24.2, CRTC3, KMT2D, JRK, CHFR, TMC5, CTC1, ZC3H4, PLD4, FOXK1, MAN2A2, CLIC4P1, CSKMT, AKAP13, FURIN, RP11-213G2.1, SPPL2B, LRP1, KATNIP, HERC2, KLF13, SNX33, RFX1, NCOR2, PLEKHO2,
TEP1, CICP14, SYNM, RP11-927P21.7, LAMA2, VSIG4, PPP1R13B, CTD-3148I10.9, ZNF629, NKD1, CLUHP3, NCKAP5L, PKD1, C1RL, RPTOR, RIN3, SVIL, MEGF8, RP11-384K6.6, SLC45A4, MLLT6, PRDM11, PKD1P6, ZC3H7B, CSPG4P10,
LZTS2, PNLIP, SETP5, PDPR, CTD-3088G3.8, ZNF75A, HMCN2, SCN4B, ARID3B, PHB1P19, GOLGA6L17P, DENND2B, PDPK2P, ZNRF2P2, PDPK1, CFAP73, UBE2Q2P1, BEND3P3, WDR81, KLHL25, PLEKHM1, TRIOBP, CSPG4P11, RP11-958N24.1, RP11-5A19.5,
PAPLN, KCNQ1, C19orf48P, IQSEC3, NAA60, TRGV3, POM121L14P, LILRB3, SH2B1, MC1R, PPM1F, CARD14, AGAP1, DNM1P51, DDX39B, LMF1, GATM, ADCY6, CIC, LMOD1, SRCAP, NWD1, PPP1R16B, CACNA1H, MGRN1,
R3HDM2, MLC1, IGSF9B, SCAND3, ENPP7P12, ZNF853, CDS2, NMRK2, RNF166, PTPRS, AF011889.5, HES7, RREB1, TNS2, CACNA1C, KIF13B, SYNE3, TNRC18, SETD1B, SIGLEC1, CD300A, RP11-475I24.9, TEPSIN, PML, CD177P1,
NUTM2D, AP5B1, RP11-249L21.4, URB1, GNGT2, POM121L9P, LRRC32, MYO15B, SDR42E1P5, NATD1, TRPC4, GDF7, GNAQP1, ARHGEF17, XXBAC-B33L19.15, NTN1, SACK1F, RBMX, RP11-106M3.2, MEF2D, IGKV1D-42, SHF, TMSB4XP4, AC069368.3, RP11-505K9.4,
BAHCC1, ZNF322P1, CDC42P2, VPS9D1, TSC2, TACC2, FOXF1, BAZ2A, SPMAP2L, AC020983.5, MAPKBP1, RPL13AP25, PARGP1, TENT5D, PROCA1, WBP1L, PCDH10, GDI2P1, CUL9, BICDL2, GLUD1P2, TMEM107, AMBRA1, FAM53B, NUMA1,
UBAP2, RP1-99E18.2, ATF7, MLXIP, TMEM63A, RP11-248C1.3, DOCK1, MARK2, CPAMD8, FOXN3, MYL9, AKNA, PCDH8, MAPK8IP3, RP5-828K20.1, KRT18P60, CELSR1, HSPA8P18, CTRB2, SLC12A4, CAMTA2, CTC-281F24.5, DCHS1, ITPRIPL2, ZNF469,
ZNF807P, PACS1, ARHGEF40, FBRS, GBGT1, SEMA4D, NR2E3, TSKU, STAT6, SIX5, RAB43, PRICKLE2, BICRA, SLC71A3P, RRN3P2, HELZ2, SAMD4B, PDXDC1, RP13-726E6.2, PLIN4, SEMA4G, CLVS2, RP11-386M24.4, ZNRF2P1, PIGY,
AGAP14P, HDAC5, LDHAL6B, SLIT3, DLGAP4, FCGBP, SYT7, ZBTB4, ABTB3, SMAD7, RWDD4P1, BANP, GAS6, ZZEF1, RP11-686G8.1, PKD1P1, TEAD3, RP11-566K19.5, SHC3, MAN2C1, LA16C-431H6.6, RP11-47F1.1, IGBP1P4, ITPKB, INTS6P1,
CSNK1D, NOP53, PTPRJ, GLIS2, RP11-1223D19.2, IL4R, RPS11P5, AL365273.1, PIP5K1C, BDKRB2, RAI1, OPA3, ZNF592, EXD3, CD69, DNHD1, MCM3AP, ZNF423, MBTPS1, CREBBP, RP11-490H24.5, RP4-814D15.1, DMPK, SRD5A2, CTF1
